Gene set: PMC7181746-41467 2020 15886 MOESM8 ESM.xlsx-Patient 7 CCF-Affected Genes PITX1
Species: Homo sapiens
Database: Enrichr library Rummagene transcription factors
Study: PMC7181746
Set type: gene sets mined from supplementary tables of open-access papers
Resource: https://rummagene.com/

Genes (294):
A2M, ABCA13, ABCA4, ABCC12, ABCC9, ADAM18, ADAM28, ADAMTS6, ADARB2, ADCY8, ADGRA1, ADGRA3, ADGRB1, AFF3, AGAP3, AIF1L, AK9, AMD1, ANKFN1, ANKRD35, ANKRD42, AOAH, AP5Z1, APOB, APOBEC3B,
APOBEC3D, APOBEC3F, APOBEC3G, APOBEC3H, APOL1, APOL2, APOL3, APOL4, APPL1, ARHGAP32, ATP10A, ATP1A2, ATP2B2, ATP8B3, ATPSCKMT, B3GALNT2, BRF1, BRINP3, C1S, CACNA1E, CADPS2, CALN1, CASD1, CATSPERG, CAV2,
CBS, CCDC141, CCDC70, CCNB1IP1, CCSER1, CCT5, CDC42BPG, CDH10, CFH, CHIT1, CHST3, CLNS1A, CNDP1, CNTN5, COL11A1, COL16A1, COL20A1, COL24A1, COL27A1, COL3A1, COL4A2, COL4A4, COL7A1, COL9A3, COPB2,
CPNE2, CRHR2, CRISPLD1, CRNN, CRX, CRYBA4, CSPP1, CTNNA3, CUX1, CYB5R5, DDR2, DENND5B, DISP1, DLG2, DNAH11, DNAH7, DOCK1, DPP4, DYNC1LI1, DYNC2H1, EEF2K, EIF3D, ELFN1, ENGASE, EPHA3,
EPS15, EVX2, FAAH, FAM178B, FIGLA, G3BP1, GALNT12, GALNT14, GAS7, GIMAP6, GJD2, GNAO1, GPATCH1, GRIN2A, GRM1, GTPBP4, H1-7, HAVCR2, HDAC1, HIP1, HRH3, HSPA8, HYDIN, IQSEC3, ITGA8,
ITGB3, KANK4, KCNB2, KHDRBS2, KIAA0586, KIF1A, KRAS, LAMA4, LCTL, LHX2, LMO1, LRP1B, LRP2, LRRC8C, LRRD1, MAP3K19, MAP3K4, MAU2, MBP, MBTPS1, MDGA2, MDH2, MGAM, MKRN1, MKRN4P,
MLIP, MMP8, MORC1, MPHOSPH8, MSANTD3, MSH4, MTF1, MTOR, MUC16, MYO16, MYO1B, MYO1H, MYOCD, NAA15, NADK, NBEA, NCAM1, NDST4, NDUFAF5, NEB, NEBL, NEIL3, NELL1, NKAIN2, NKD2,
NLRP2, NLRP7, NPC1L1, NRP2, NUP58, OAS3, OBSCN, OPA1, OPCML, OR13D1, OR3A1, OR3A3, OR8H1, OR8H2, OR8H3, OR9A4, OSBPL6, PCDHB3, PCOLCE2, PDE1C, PIK3C2G, PIK3CA, PIK3CD, PLCB4, PLCH1,
PLSCR5, PLXNA4, POGLUT2, POLK, POLR3A, POSTN, PRCC, PRDM1, PRDM8, PRKAR2B, PRKCB, PTCH2, PTK2B, PTPRH, PTPRN2, PTPRT, QTGAL, QTMAN, RAPGEF3, RBFOX1, RELA, RELN, RERGL, RET, REV3L,
REXO4, RPL11, RPL6, RYR2, SASH1, SATB2, SCGN, SCN10A, SCN3A, SCN3B, SEL1L, SERPINB8, SETD2, SFMBT2, SFRP1, SIGLEC10, SIGLEC11, SIGLEC16, SLC25A13, SLC26A11, SLC26A7, SLC5A9, SLC66A1, SLIT2, SMG8,
SND1, SPAG16, SPDL1, SPEF2, SPOCD1, SPTB, ST6GALNAC3, STAC, STAT5A, STK11IP, STK32B, STK36, STKLD1, SUGCT, SYNE1, TBCK, TEDDM1, TEK, TG, THEM4, TMPRSS4, TNIP3, TOM1L2, TPCN1, TPCN2,
TRH, TRHDE, TRPV3, TSPAN18, TTN, TUFT1, TUSC3, UBA6, USH2A, USP25, VAT1L, VAV2, VWDE, WDR49, WFDC2, WNT3A, ZDHHC13, ZNF423, ZW10
